GO term: early endosome membrane
Species: Saccharomyces cerevisiae S288C
Database: Gene Ontology annotations
Description: The lipid bilayer surrounding an early endosome.
Identifier: GO:0031901
Parent terms: is a endosome membrane; part of early endosome
Aspect: cellular component
Evidence codes: EXP inferred from experiment; IBA biological aspect of ancestor; IDA direct assay; IEA electronic annotation

Genes annotated directly (10):
- VPS16 (tethering complex subunit VPS16): located in, IDA PMID:23417307
- VPS8 (CORVET complex membrane-binding subunit VPS8): located in, IDA PMID:23417307
- PEP3 (tethering complex subunit PEP3): located in, IDA PMID:23417307
- VPS3 (CORVET complex subunit VPS3): located in, IDA PMID:23417307
- VPS33 (tethering complex ATP-binding subunit VPS33): located in, IDA PMID:23417307
- MON2 (Mon2p): is active in, IBA | located in, IDA PMID:16219684
- PEP5 (tethering complex subunit PEP5): located in, IDA PMID:23417307
- MIL1 (Mil1p): located in, EXP PMID:26658609; IEA
- APM2 (Apm2p): located in, EXP PMID:26658609; IEA
- SNX3 (Snx3p): is active in, IBA

Genes annotated directly: located in, IEA (4):
TLG1 PTM1 RAV2 AKR1

Complexes and other annotated entities (1):
- CORVET tethering complex: located in, IDA PMID:23417307
